# positive regulation of mitochondrial DNA replication

Organism: Macaca mulatta
Source: Gene Ontology annotations
Aspect: biological process
Evidence codes: IBA biological aspect of ancestor; IEA electronic annotation

Any process that increases the rate, frequency or extent of the process in which new strands of DNA are synthesized in the mitochondrion.

Genes annotated directly (1):
- SSBP1 (single stranded DNA binding protein 1): involved in, IEA; IBA

Identifier: GO:0090297
Parent terms: is a regulation of mitochondrial DNA replication; is a positive regulation of mitochondrial DNA metabolic process; is a positive regulation of DNA-templated DNA replication
Regulates: positively regulates mitochondrial DNA replication
